Organism: Mus musculus
Source: miEAA, GO Annotations indirect mature

microRNAs (1):
- mmu-miR-376b-3p

microRNA set: response to cisplatin (GO:0072718)
